Organism: Homo sapiens
Source: Harmonizome dataset DGIdb Drug Targets 2026
Set type: drug
Association: protein-drug associations by data aggregation and curation
Measurement: association by data aggregation

Genes (10):
OPRK1, HTT, HSP90AA1, KDM4E, ATAD5, KDM4A, TP53, GMNN, EHMT2, AR

Gene set: CHLOROXINE
Link: https://dgidb.org/results?searchType=drug&searchTerms=CHLOROXINE
